Organism: Mus musculus
Source: CellMarker 2.0
Tissue: Kidney
Condition: normal

Marker genes (20):
- Acta2 (actin alpha 2, smooth muscle, aorta): experiment (PMID 30826016)
- Alpl (alkaline phosphatase, liver/bone/kidney): experiment (PMID 30826016)
- Angpt2 (angiopoietin 2): experiment (PMID 30826016)
- Cox4i2 (cytochrome c oxidase subunit 4I2): experiment (PMID 35133983)
- Coxfa4l2 (cytochrome c oxidase associated subunit FA4L2): experiment (PMID 35133983)
- Cspg4 (chondroitin sulfate proteoglycan 4): experiment (PMID 30826016)
- Higd1b (HIG1 domain family, member 1B): experiment (PMID 35133983)
- Mcam (melanoma cell adhesion molecule): experiment (PMID 30826016)
- Mfge8 (milk fat globule EGF and factor V/VIII domain containing): experiment (PMID 30826016)
- Mgp (matrix Gla protein): experiment (PMID 35133983)
- NG2 19: experiment (PMID 32454122)
- Notch3 (notch 3): experiment (PMID 33176333)
- Nt5e (5' nucleotidase, ecto): experiment (PMID 30826016)
- Pdgfra (platelet derived growth factor receptor, alpha polypeptide): experiment (PMID 33176333, 33837218)
- Pdgfrb (platelet derived growth factor receptor, beta polypeptide): experiment (PMID 33176333, 33837218)
- Rgs4 (regulator of G-protein signaling 4): experiment (PMID 35133983)
- Rgs5 (regulator of G-protein signaling 5): experiment (PMID 35133983)
- Stmn1 (stathmin 1): experiment (PMID 33998598)
- Tbx18 (T-box18): experiment (PMID 30826016)
- Tek (TEK receptor tyrosine kinase): experiment (PMID 30826016)

Cell type: Pericyte, Kidney
Cell Ontology: CL:0000669
Papers: Representation and relative abundance of cell-type selective markers in whole-kidney RNA-Seq data. Kidney international 2019 (PMID 30826016) | Different subpopulations of kidney interstitial cell produce erythropoietin and factors supporting tissue oxygenation in response to hypoxia in vivo. Kidney international 2020 (PMID 32454122) | Single-Cell Profiling of AKI in a Murine Model Reveals Novel Transcriptional Signatures, Profibrotic Phenotype, and Epithelial-to-Stromal Crosstalk. Journal of the American Society of Nephrology : JASN 2020 (PMID 33115917) | Decoding myofibroblast origins in human kidney fibrosis. Nature 2020 (PMID 33176333) | Single-cell RNA sequencing reveals the mesangial identity and species diversity of glomerular cell transcriptomes. Nature communications 2021 (PMID 33837218) | Transcriptome-wide association analysis identifies DACH1 as a kidney disease risk gene that contributes to fibrosis. The Journal of clinical investigation 2021 (PMID 33998598) | Evidence of islet CADM1-mediated immune cell interactions during human type 1 diabetes. JCI insight 2022 (PMID 35133983)
